ABplpaapp
Caenorhabditis elegans, Alliance of Genome Resources curated wild-type expression

embryonic cell

Identifier: WBbt:0006421
Parent terms: is a embryonic cell

Genes expressed here (5):
- elt-6 (Transcription factor elt-6): (Nematoda Life Stage, in situ reporter) PMID:11532911
- ten-1 (EGF-like domain-containing protein;Teneurin-1;Tox-GHH domain-containing protein): (Nematoda Life Stage, in situ reporter) PMID:15936327
- hlh-2 (Helix-loop-helix protein hlh-2): (Nematoda Life Stage, immunohistochemistry) PMID:9187144
- pes-1 (Forkhead box protein pes-1): (Nematoda Life Stage, in situ reporter) PMID:8162851
- egl-18 (Putative transcription factor egl-18): (Nematoda Life Stage, in situ reporter) PMID:11532911
